Aortic Calcification
Rattus norvegicus, Rat Genome Database disease ontology annotations

Calcification of the aorta involves early deposition of calcium in the formation of an atherosclerotic plaque.

Identifier: DOID:9000815
Synonyms: aorta calcification; aortic artery calcification
Parent terms: is a hereditary arterial and articular multiple calcification syndrome; is a Vascular Calcification
Evidence codes: IAGP association of genotype and phenotype; IDA direct assay; IEP expression pattern; ISO sequence orthology

Genes annotated directly (11):
- Ager (advanced glycosylation end product-specific receptor): IEP PMID:23497312
- Gsn (gelsolin): disease progression, ISO PMID:26941566
- Trappc12 (trafficking protein particle complex subunit 12): ISO from ClinVar PMID:25741868
- Runx2 (RUNX family transcription factor 2): treatment, IEP PMID:29420074
- Atp5f1d (ATP synthase F1 subunit delta): treatment, IEP PMID:26047104
- Enpp1 (ectonucleotide pyrophosphatase/phosphodiesterase 1): ISO PMID:15625282
- Agt (angiotensinogen): IDA PMID:23291307
- Sod2 (superoxide dismutase 2): IEP PMID:25430697
- Sod1 (superoxide dismutase 1): IEP PMID:25430697
- Grp (gastrin releasing peptide): treatment, ISO PMID:32192106
- Vkorc1 (vitamin K epoxide reductase complex, subunit 1): susceptibility, IAGP PMID:19884975
